PMC9892899-Table 4.docx-3-AR AR
Homo sapiens, Enrichr library Rummagene transcription factors

Study: PMC9892899
Set type: gene sets mined from supplementary tables of open-access papers
Resource: https://rummagene.com/

Genes (17):
CDK4, MTOR, RB1, TERT, EZH2, PTEN, H3C15, H3C13, FGFR3, PDGFRB, NOTCH1, MAX, CSF1R, BRCA1, KDR, SLX4, H3C14
